# resistance to chemicals: decreased (cicloheximide)

Organism: Nakaseomyces glabratus CBS 138
Source: Candida Genome Database phenotype annotations

Genes whose perturbation gives this phenotype (1):
- ERG6 (sterol 24-C-methyltransferase): null, haploid, classical genetics PMID:39452621

Parent terms: is a resistance to chemicals: decreased
